GW852849X
Homo sapiens, Probes & Drugs

Targets (6):
- MAP3K1 (mitogen-activated protein kinase kinase kinase 1): inhibitor; biochemical pActivity 5.71
- MAP4K5 (mitogen-activated protein kinase kinase kinase kinase 5): inhibitor; biochemical pActivity 6.74
- PLK1 (polo like kinase 1): inhibitor; biochemical pActivity 7.17; cellular pActivity 8.7
- PLK3 (polo like kinase 3): cellular pActivity 8.05
- SLK (STE20 like kinase): inhibitor; biochemical pActivity 5.71
- STK10 (serine/threonine kinase 10): inhibitor; biochemical pActivity 6.0
